abolished 3'-5'-exoribonuclease activity
Schizosaccharomyces pombe, PomBase single-locus phenotype annotations

A molecular function phenotype in which a 3'-5'-exoribonuclease activity is absent.

Identifier: FYPO:0002064
Synonyms: 3'-5'-exoribonuclease activity abolished
Parent terms: is a abolished catalytic activity; is a abnormal 3'-5'-exoribonuclease activity

Genes whose perturbation gives this phenotype (3):
- dis32 (3'-5'-exoribonuclease Dis32): dis32-D461N (amino_acid_mutation, Not assayed or wild type, Enzyme assay data) PMID:23503588
- rrp6 (exosome 3'-5' exoribonuclease subunit Rrp6): rrp6-D243A (amino_acid_mutation, Not assayed or wild type, Electrophoretic mobility shift assay data) PMID:24081329
- tri1 (CAF1 family ribonuclease): tri1-D28A (amino_acid_mutation, Not assayed or wild type, Enzyme assay data) PMID:24095277
